GO term: xylosyltransferase activity
Species: Rattus norvegicus
Database: Gene Ontology annotations
Description: Catalysis of the transfer of a xylosyl group to an acceptor molecule, typically another carbohydrate or a lipid.
Identifier: GO:0042285
Parent terms: is a pentosyltransferase activity
Child terms with annotated genes: UDP-xylosyltransferase activity (10)
Aspect: molecular function
Evidence codes: IBA biological aspect of ancestor; IEA electronic annotation; ISO sequence orthology; ISS sequence or structural similarity

Genes annotated directly (2):
- Large1 (LARGE xylosyl- and glucuronyltransferase 1): enables, IBA; IEA; ISO
- Large2 (LARGE xylosyl- and glucuronyltransferase 2): enables, ISS; IBA; IEA; ISO

Further genes annotated to more specific terms (10):
Gxylt1, Gxylt2, Poglut1, Poglut2, Poglut3, Rxylt1, Ugt3a1, Xxylt1, Xylt1, Xylt2
